Organism: Homo sapiens
Source: Enrichr library MAGNET 2023
Set type: genes differentially expressed in disease samples or models against controls
Resource: https://magnet-winterlab.herokuapp.com/

Genes (214):
NASP, GLUD1, RANGAP1, SF3B5, CAST, MPND, TOP2A, H3-3A, BPGM, TACC3, CKAP4, ABCD1, KLF4, L1CAM, VRK1, ARHGEF1, NMRAL1, FAM111A, C3, PLCG2, NT5C, RASA3, CTPS2, UBE2C, HP,
SELL, PPP4C, GSR, MBD2, GALNS, MPO, MMP8, FES, RAB3D, NR1I4, HNRNPM, VPS36, POC1A, MYO1G, CCNB2, CEBPE, FLNA, IL17RA, RANBP1, CDK1, CENPA, S100A6, CNOT3, OAZ1, RRM1,
CCR2, PLK1, S100A4, FBXO5, LTA4H, PNKP, GNAI2, ARL5C, ACTG1, BLTP3B, SIVA1, ASS1, NAPSA, NECAP2, CDCA8, IRF5, CCNF, PTGR1, GLIPR1, RIN3, ARPC2, PLAC8, MCM5, ALDH1B1, POLD1,
RBKS, TUBA4A, DERA, GAPT, MKI67, CCDC9, CHAF1B, LTB4R, LIMS1, HDAC5, ESYT1, CKAP2L, NRM, BUB1B, AURKB, COMMD4, CDKN3, PIK3R6, CYC1, UQCRC1, NSMCE4A, LY6E, PPP2R5A, PPM1M, ARID3A,
RBM38, MCM7, RNASEH2C, ABCA7, IL3RA, CDK2AP1, MCM6, ACE, CDC25B, KCTD10, SLC35C1, CCND3, SRSF2, GALNT9, CD177, ITGB7, ETHE1, BIRC5, PI16, PSMA7, EMB, NCAPD2, ASF1B, ARHGAP9, GGH,
SPG21, TTC7A, SLC75A1, ANAPC5, LBR, UBE2S, ACOT7, OCEL1, FAM107B, FCHO1, FMNL1, SH2D3C, FBXW4, MRPL28, NDRG1, MAP4K1, TPM4, C1GALT1C1, CDCA3, PKMYT1, PGLYRP1, CCNA2, E2F2, ZYX, RNASEH2B,
PRELID1, FAM32A, PSMD8, ME2, PADI2, ADORA2B, C1RL, ANP32E, MYO1F, MXD3, LIMD1, CCT7, CTSG, ARHGEF18, RASSF4, SORL1, UPB1, PSMB3, WDR26, PLP2, HAUS8, CDKN2D, PSTPIP1, CD300LG, TXNDC5,
PKN1, PRDX4, CNN2, ARPC5, PPP1CA, SPC24, MAPKAPK3, S1PR4, CDC20, PSAT1, CENPM, ATP1A3, RFC5, TSPO, PRKCD, TMEM109, TUBB, HMGB2, HAAO, RACGAP1, GPR141, CDT1, HPSE, PRDX5, EVI2B,
LRWD1, LMO1, F13A1, KIF22, STMN1, SMC4, DAZAP1, LMNB1, NUP210, BUB3, LILRA6, CS, KCTD20, CRIP1

Gene set: Monocytes 8 Lavin Et Al. 2014
